Organism: Homo sapiens
Source: Gene Ontology annotations
Aspect: biological process
Further genes annotated only to more specific terms: 501
Evidence codes: IDA direct assay; IMP mutant phenotype; TAS traceable author statement

Genes annotated directly (4):
- CAPN1 (calpain 1): involved in, IDA PMID:8954105; IDA PMID:9271093
- RLN2 (relaxin 2): involved in, IDA PMID:16049981
- ANKLE2 (ankyrin repeat and LEM domain containing 2): involved in, TAS PMID:22770216
- SH3BP4 (SH3 domain binding protein 4): involved in, IMP PMID:22575674

GO term: regulation of catalytic activity
Any process that modulates the activity of an enzyme.
Identifier: GO:0050790
Synonyms: regulation of enzyme activity
Parent terms: is a regulation of molecular function
Child terms with annotated genes: regulation of endodeoxyribonuclease activity (2); positive regulation of catalytic activity (283); negative regulation of catalytic activity (144); regulation of adenylate cyclase activity (30); regulation of hydrolase activity (160); regulation of transferase activity (282); regulation of oxidoreductase activity (14); regulation of ribonuclease activity (4); regulation of deacetylase activity (1); regulation of RNA helicase activity (1)
